Organism: Homo sapiens
Source: Enrichr library DepMap WG CRISPR Screens Broad CellLines 2019
Set type: genes whose CRISPR knockout reduces the fitness of a cancer cell line
Resource: https://depmap.org/

Genes (263):
AAAS, AAK1, ABCG1, ABT1, ACHE, ACSL3, ACTG1, ADAR, AGBL4, AHCYL1, AKIRIN1, ANKRD17, ANKS6, APOC1, ARHGEF33, ARMC5, ATP1B3, ATP5MG, ATP5PB, ATP5PF, ATXN10, ATXN7L3, BHLHA15, BMPR1A, BRD2,
BRD8, BRD9, C10orf53, C12orf56, CAMLG, CAPN9, CAV2, CCDC144NL, CCDC78, CD2BP2, CDK12, CDK5RAP2, CEP55, CEP97, CEPT1, CHLSN, CIMIP2A, CIT, CLK2, CLUH, COIL, COX19, COXFA4, CR1L, CROCC,
CTDSP2, CTU1, CXCL12, CYB5R4, CYFIP1, DDN, DDX19B, DEPDC1, DLX5, DMAC2, DPH2, DPPA2, DROSHA, EAPP, EGLN1, FAM219A, FANCM, FBXO46, FEM1A, FIS1, FLT3, FNDC10, FOXC2, FOXM1, FRG1,
FSAF1, GABPB1, GGT1, GOLGA6L6, GON4L, GTF3C3, HAO2, HCRTR1, HEXIM1, HPSE2, HSPA13, IRX3, JHY, KAT2A, KCNC4, KCNJ9, KCTD10, KDSR, KMT5A, KRAS, KRT79, KRTAP4-7, KRTAP9-2, LAMTOR1, LARP1,
LENG1, LIMS1, LMF1, LRRN3, LSM10, LSMEM1, MAP2K7, MAPKAP1, MCAT, MDC1, MEA1, MED24, MEN1, MEOX2, MEX3A, MGAT1, MIDN, MOK, MRPL23, MRPL24, MRPL44, MRPL51, MRPS28, MXRA7, NAIF1,
NCOA4, NDUFC2, NFKB2, NGDN, NKX2-8, NPIPB5, NPTX1, NR0B2, NSMCE4A, NUBPL, NUFIP1, NXT1, OGFOD1, OR4A47, OR4N2, OR4N4, OVCA2, PABIR1, PALB2, PARN, PCGF2, PCGF3, PCNT, PDCD6IP, PDCL,
PDE12, PDHA2, PEX14, PEX6, PF4, PFAS, PFDN4, PIAS1, PIGL, PIGS, PIK3CA, PLA2G7, POLE3, POLE4, POLQ, PON1, PPME1, PRDM14, PRKAR1A, PRP4K, PSAT1, PTPRU, RAC3, RAD1, RANBP1,
RANBP3, RBM23, RBM5, RBP3, RBX1, RDH10, RDM1, RFC1, RHOF, RNASEH2A, RND1, RNF115, RNF123, RPL13A, RPUSD2, RPUSD3, RPUSD4, RRAD, S100A11, SAP130, SAXO6, SCRT1, SDHAF1, SERINC4, SETD1B,
SETD5, SGCE, SIX1, SLC18A3, SLC1A5, SLC26A5, SLC35A1, SLC39A10, SLC4A5, SMARCA4, SMARCD1, SOCS3, SOWAHB, SP2, SPDYE1, SREBF1, SS18, SSB, STRA13, SUDS3, SUPT20H, SYNCRIP, SYT15, TADA2B, TAF5L,
TAF6L, TBC1D28, TBP, TCERG1L, TCHP, TDP2, TFAP2E, THUMPD1, TIMM17A, TIPRL, TM2D1, TMA7, TMEM64, TPM4, TRMT10C, TRMT6, TRNAU1AP, TRPV2, TRUB2, TSHB, TSPAN33, TUBD1, TVP23C, TWF1, UCK1,
UPF3A, UPK3BL1, USP18, USP6, VDAC1, VPS36, VPS45, WNT2, XRCC1, YPEL1, ZNF335, ZNF383, ZNF511

Gene list: YAMATO
